Organism: Rattus norvegicus
Source: Gene Ontology annotations
Aspect: biological process
Evidence codes: IBA biological aspect of ancestor; IDA direct assay; IEA electronic annotation; IMP mutant phenotype; ISO sequence orthology; ISS sequence or structural similarity; TAS traceable author statement

Genes annotated directly (6):
- Ache (acetylcholinesterase): involved in, IMP PMID:16628397; IDA PMID:8737018; IBA
- Alpl (alkaline phosphatase, biomineralization associated): involved in, ISS; IEA; ISO
- Bche (butyrylcholinesterase): involved in, IDA PMID:1133098; IDA PMID:126256; IBA
- Chka: involved in, IDA PMID:12815193
- Dmgdh (dimethylglycine dehydrogenase): involved in, TAS PMID:1710985; IEA
- Enpp6 (ectonucleotide pyrophosphatase/phosphodiesterase 6): acts upstream of or within, ISO | involved in, ISS; IBA; IEA; ISO

Further genes annotated to more specific terms (1):
- Sardh (sarcosine dehydrogenase)

GO term: choline metabolic process
The chemical reactions and pathways involving choline (2-hydroxyethyltrimethylammonium), an amino alcohol that occurs widely in living organisms as a constituent of certain types of phospholipids and in the neurotransmitter acetylcholine.
Identifier: GO:0019695
Synonyms: choline metabolism
Parent terms: is a metabolic process
Child terms with annotated genes: choline catabolic process (2)
